GO term: RNA polymerase I general transcription initiation factor activity
Species: Caenorhabditis elegans
Database: Gene Ontology annotations
Description: A general transcription initiation factor activity that contributes to transcription start site selection and transcription initiation of genes transcribed by RNA polymerase I. Factors required for RNA polymerase I transcription initiation include upstream activation factor (UAF), core factor (CF), TATA binding protein (TBP) and RRN3. In all species characterized, RNA polymerase I transcribes a large polycistronic transcript that is processed into several mature rRNAs (3 or 4 depending on the species), including the large subunit rRNA (28S in humans), the small subunit rRNA (18S in humans), as well as one or two additional smaller rRNAs (the 5.8S rRNA in humans). In most species, this large rRNA transcript is the sole product of RNA polymerase I. However there are rare exceptions, such as Trypanosoma brucei, where RNA polymerase I also transcribes certain mRNAs.
Identifier: GO:0001181
Synonyms: general RNA polymerase I transcription factor activity; RNA polymerase I transcription general initiation factor activity
Parent terms: is a general transcription initiation factor activity
Aspect: molecular function
Evidence codes: IBA biological aspect of ancestor; IEA electronic annotation

Genes annotated directly (2):
- T24G10.2 (DM2 domain-containing protein): enables, IEA
- tif-1A (RNA polymerase I-specific transcription initiation factor tif-1A): contributes to, IBA | enables, IEA
